Organism: Sus scrofa
Source: Gene Ontology annotations
Aspect: molecular function
Evidence codes: IEA electronic annotation

Genes annotated directly (1):
- KAT2A (lysine acetyltransferase 2A): enables, IEA

GO term: histone succinyltransferase activity
Catalysis of the reaction: succinyl-CoA + histone = CoA + succinyl-histone.
Identifier: GO:0106078
Parent terms: is a peptide N-succinyltransferase activity; is a histone modifying activity
